Organism: Sus scrofa
Source: Gene Ontology annotations
Aspect: biological process
Evidence codes: IEA electronic annotation

Genes annotated directly (3):
- NSUN4 (NOP2/Sun RNA methyltransferase 4): involved in, IEA
- SUPV3L1 (Suv3 like RNA helicase): involved in, IEA
- PNPT1 (polyribonucleotide nucleotidyltransferase 1): involved in, IEA

Further genes annotated to more specific terms (2):
- PDE12 (phosphodiesterase 12)
- REXO2 (RNA exonuclease 2)

GO term: mitochondrial RNA catabolic process
The chemical reactions and pathways resulting in the breakdown of RNA transcribed from the mitochondrial genome and occurring in the mitochondrion.
Identifier: GO:0000957
Parent terms: is a mitochondrial RNA metabolic process; is a RNA catabolic process
Child terms with annotated genes: mitochondrial mRNA catabolic process (3); mitochondrial RNA surveillance (2)
